# Prp19 complex

Organism: Homo sapiens
Source: Gene Ontology annotations
Aspect: cellular component
Evidence codes: IBA biological aspect of ancestor; IDA direct assay; IEA electronic annotation; IPI physical interaction

A protein complex consisting of Prp19 and associated proteins that is involved in the transition from the precatalytic spliceosome to the activated form that catalyzes step 1 of splicing, and which remains associated with the spliceosome through the second catalytic step. It is widely conserved, found in both yeast and mammals, though the exact composition varies. In S. cerevisiae, it contains Prp19p, Ntc20p, Snt309p, Isy1p, Syf2p, Cwc2p, Prp46p, Clf1p, Cef1p, and Syf1p.

Genes annotated directly (9):
- BCAS2 (BCAS2 pre-mRNA processing factor): part of, IPI PMID:20176811; IBA; IEA
- CDC5L (cell division cycle 5 like): part of, IDA PMID:20176811; IPI PMID:20176811; IEA; IBA
- CTNNBL1 (catenin beta like 1): part of, IDA PMID:15175653; IPI PMID:20176811; IBA
- CWC15 (CWC15 spliceosome associated protein): part of, IPI PMID:20176811
- HSPA8 (heat shock protein family A (Hsp70) member 8): part of, IDA PMID:20176811; IPI PMID:20176811
- PLRG1 (pleiotropic regulator 1): part of, IPI PMID:20176811; IBA
- POLR2A (RNA polymerase II subunit A): colocalizes with, IDA PMID:21536736
- PRPF19 (pre-mRNA processing factor 19): part of, IDA PMID:20176811; IPI PMID:20176811; IEA; IBA
- U2AF2 (U2 small nuclear RNA auxiliary factor 2): colocalizes with, IDA PMID:21536736

Genes annotated directly: part of, IBA (5):
CRNKL1, ISY1, RBM22, SYF2, XAB2

Identifier: GO:0000974
Parent terms: is a protein-containing complex
